heparan sulfate N-sulfotransferase activity
Canis lupus familiaris, Gene Ontology annotations

Catalysis of the reaction: 3'-phosphoadenylyl sulfate + alpha-D-glucosaminyl-[heparan sulfate](n) = adenosine 3',5'-bisphosphate + 2 H+ + N-sulfo-alpha-D-glucosaminyl-[heparan sulfate](n).

Identifier: GO:0015016
Synonyms: [heparan sulfate]-glucosamine N-sulfotransferase activity; [heparan sulphate]-glucosamine N-sulphotransferase activity; desulfoheparin sulfotransferase activity; heparin-glucosamine N-sulfotransferase activity; heparitin N-sulfotransferase activity; heparitin N-sulphotransferase activity
Parent terms: is a heparan sulfate sulfotransferase activity
Aspect: molecular function
Evidence codes: IBA biological aspect of ancestor; IEA electronic annotation

Genes annotated directly (4):
- NDST1 (N-deacetylase and N-sulfotransferase 1): enables, IEA
- NDST2 (N-deacetylase and N-sulfotransferase 2): enables, IEA; IBA
- NDST3 (N-deacetylase and N-sulfotransferase 3): enables, IEA; IBA
- NDST4 (N-deacetylase and N-sulfotransferase 4): enables, IEA; IBA
